oxidoreductase activity, acting on the CH-CH group of donors, NAD or NADP as acceptor
Candida tropicalis MYA-3404, Gene Ontology annotations

Catalysis of an oxidation-reduction (redox) reaction in which a CH-CH group acts as a hydrogen or electron donor and reduces NAD or NADP.

Identifier: GO:0016628
Parent terms: is a oxidoreductase activity, acting on the CH-CH group of donors
Child terms with annotated genes: prephenate dehydrogenase (NADP+) activity (1); UDP-N-acetylmuramate dehydrogenase activity (4); prephenate dehydrogenase (NAD+) activity (1); enoyl-[acyl-carrier-protein] reductase [NAD(P)H] activity (1); precorrin-2 dehydrogenase activity (2); Delta14-sterol reductase activity (1); RNA dihydrouridine synthase activity (4)
Aspect: molecular function
Evidence codes: IEA electronic annotation

Genes annotated directly (1):
- ERG4 (delta(24(24(1)))-sterol reductase): enables, IEA

Further genes annotated to more specific terms (13):
- AIP2 (D-lactate dehydrogenase)
- ALO1 (D-arabinono-1,4-lactone oxidase)
- CTRG_01391 (tRNA dihydrouridine synthase)
- CTRG_02079 (tRNA dihydrouridine synthase)
- CTRG_04364 (uncharacterized protein)
- DLD1 (Dld1p)
- DUS4 (tRNA dihydrouridine synthase)
- ERG24 (delta(14)-sterol reductase)
- FAS1 (tetrafunctional fatty acid synthase subunit)
- MET1 (uroporphyrinogen-III C-methyltransferase)
- MET8 (bifunctional precorrin-2 dehydrogenase/sirohydrochlorin ferrochelatase)
- SMM1 (Smm1p)
- TYR1 (prephenate dehydrogenase (NADP(+)))
